ZSCAN29 (zinc finger and SCAN domain containing 29)
Homo sapiens, DoRothEA, low-confidence levels D and E

Confidence scale: A (highest, curated) to E (lowest, predicted from motifs or co-expression)

Confidence E, positive mode of regulation (435):
UBE4A, USP19, SMARCD1, ASXL2, AKAP8, C22orf23, ZNF641, MSL3, SNX15, KMT2C, MIEF1, SBNO1, ZNF225, ZNF813, TRIM56, GGA3, CTDSP2, THUMPD1, E2F6, NUP42, SPRTN, EYS, MTOR, ZKSCAN5, AVL9,
PRKAR2A, MRPS25, MASP2, ZNF28, ZNF45, SLTM, VMA12, PPP4R3A, LTO1, ZNF264, DDX20, PCNX3, PHAF1, YLPM1, CCNJ, RPRD1B, ZC3H11A, PALB2, TSSK4, ZNF181, SENP1, COIL, KCTD18, ZFX, SREK1,
ZSCAN20, KLHL36, ZNF778, FBXW2, GCN1, RC3H2, IPO9, NSUN2, COG8, PLRG1, ACTR8, SUPT20H, ZNF41, FBXO38, SP1, DCAF7, ZNF3, KRIT1, ATP6V0A2, AMER1, TPR, BCL9, LRRC57, ALG11, RIMOC1,
CNOT11, FUS, RANBP6, SMAD4, ZNF440, WIPF2, FRYL, DDX52, PAXIP1, TMED8, RNF6, ZNF75A, TRAPPC8, ZC3H7B, ZNF398, DLG1, PDPK1, USP46, FAN1, CHD8, MIS12, VPS33A, SLC25A46, ZNF75D, SLC7A6OS,
HNRNPUL2, DERL2, ZBTB26, WDR11, DCUN1D1, ZNF106, ZNF664, BAG5, HERC2, ZC3H13, C22orf46P, ZNF699, UNC50, MSL2, CIAO1, CEPT1, AMMECR1L, GOPC, KMT2D, WDR53, TEX261, DNAJC24, ZNF350, ZNF354C, ZNF202,
SNX13, AGO3, APC, ZNF200, FSAF1, ZNF623, GTF3C2, ZNF655, ZSCAN25, CCDC43, CDK13, ASB7, GTF3C3, SETD1A, BRD10, RUNDC1, ZBTB40, ZNF397, BUD13, MRFAP1L1, FBXO9, VCPIP1, UBN1, RALGAPB, ZNF384,
TEPSIN, MAVS, ZKSCAN8, DPF2, MTFMT, CASP8, ZNF322, TAF8, GTF2E1, SLC38A7, HIF1AN, CSNK1G1, POLR2B, DIDO1, ZSWIM1, ZBTB39, BRD3, ZNF37A, MRM2, VIRMA, SIKE1, MIER3, NR2C2, NKAPD1, ZNF562,
ZNF701, BLTP3A, LLPH, N4BP1, RCBTB1, SAP30L, SLC30A6, TBP, FASTKD3, FTSJ3, RAD50, NME6, ZXDC, ADNP, DHX33, POMT2, ZNF7, IQCE, BTBD7, TGFBRAP1, GOLGB1, USP22, BLTP2, PTAR1, CCDC142,
ZNF234, UTP25, DNAJC14, ATXN1L, ZBTB44, TAF5L, NCBP1, PIGM, ZSCAN9, VAPB, IRAK4, METTL13, ARHGEF11, RBBP6, DDX23, USP7, ZDHHC6, ATXN7L3, PSMD6, MIA3, C6orf120, NFATC2IP, CHD4, ZNF619, RIPK1,
DGCR8, AIRIM, DENND11, IP6K1, LIG4, KLHL12, HECTD3, AP3M1, ZNF112, UTP14C, MIOS, SOCS7, SCYL3, ZNF611, ZNF669, BRPF3, QTRT2, ABRAXAS2, TBCCD1, SMCR8, AREL1, DIS3L, TBC1D14, RBBP4, ZKSCAN2,
SCO1, SACM1L, KLHDC10, ZNF765, ZNF845, MED1, AQR, PANK2, SMARCC2, ICE1, SFT2D2, AP5M1, DCTN5, BCDIN3D, TOPBP1, DCAF10, SRCAP, NOL8, MCM7, UBE3B, RGP1, ETAA1, GUK1, ZFP3, IPO8,
SEC24C, CPSF7, ATXN7L3B, HEATR5B, DSTYK, RNFT1, ZNF12, BORA, PPP4R1, ZNF2, AP4E1, MON1B, TMEM183A, ZNF33A, DFFB, PRDM4, PRR14L, C18orf32, EP300, NCOA5, ZBTB24, ZC3H10, FAF2, ZBTB34, MTNAP1,
ZNF689, PSEN1, PEX11B, SON, DHX32, RAD17, PRPF40A, SETD6, DCAF1, ZFYVE26, MBTPS1, RBM45, EIF2AK4, WDCP, NOP9, ZSCAN12, RPAP2, C10orf88, MAN2A2, EDRF1, ZNF507, MGA, JKAMP, SETD2, AGO1,
ASB1, VPS26C, ERCC4, RNF220, EIF1AD, ZNF646, MED23, NBPF12, NIPA1, BBIP1, ARIH2, GPR75, SZT2, ZNF175, GOLGA5, NOL9, PSMC3IP, USP34, ZNF23, DYNC1LI2, CLK2, EIF4E2, UBP1, SUPT16H, TGS1,
SNRNP200, SLFN5, MOCS3, THUMPD3, USF3, DNAJC16, FBH1, ANKRD17, BAZ1B, TRIM13, NSD1, KPNB1, CSTF1, GPAT4, EXO5, CEP76, MSANTD4, TUBGCP4, GORAB, EHMT1, ITPRIPL2, VHL, TOR1B, MCM3AP, SGPL1,
CMTR2, USP48, SETD4, ZNF687, KMT5B, MAP3K2, CTR9, ZNF468, SLC35B4, PGBD2, ZNF317, ZNF480, GOSR1, PRP4K, PRDM2, GPN2, PRPF38B, CLCN7, SYNJ1, CSRNP2, RFWD3, BRPF1, ZNF740, MDN1, POGK,
ZNF318, SMG1, TRMT5, RNF31, PHACTR4, RPP38, ATG16L1, TRIM44, PROSER1, ANKRD49, ARID1A, GPATCH11, IKZF4, NEURL4, MTF1, HOMEZ, DCLRE1C, ZSCAN32, TIRAP, NCBP3, CD160, SETDB1, CHAMP1, SNX30, NCAPD2,
KANSL2, DBR1, COG2, KHNYN, ANKRD52, GTF3C4, SETD1B, IREB2, CUL4A, GCC1
